Gene set: deposition
Species: Homo sapiens
Database: Harmonizome dataset GeneRIF Biological Term Annotations
Set type: biological term
Association: gene-biological term associations from literature-supported statements describing functions of genes
Measurement: association by literature curation

Genes (267):
IFNA2, RAI1, SERPINF1, PDGFRB, LOX, OLR1, PON1, SOX9, LTBP2, PNPLA3, CTNNA3, S100A9, MRC2, CD55, TFRC, BMPR2, SDC4, CRP, RAG1, F13A1, LPA, S100A8, CACNA1C, ETS1, CD4,
LTBP1, ITGA3, TARDBP, MEP1B, BMP2, HGF, MAPK1, MYH10, ITM2B, IDE, ARG1, ITGA5, C4A, COL2A1, SGK1, CXCL10, PTX3, MAP2K2, TFPI, H3-3A, ANXA2, CP, FGF7, APBA1, PRKN,
IL6, ITGAM, EFEMP2, IL12A, TGFB1, NOS2, SGCD, LYZ, TNC, VHL, ABCB1, SAA1, ENPP1, LHB, HP, SP1, F2RL1, SOST, PLAT, RAB5A, FN1, UBB, RYR3, LRP1, B2M,
CHMP2B, ADIPOQ, AQP1, MCAM, IL17F, LRP5, PRNP, HIRA, PPARG, COMP, CR2, H3-3B, MC4R, FBLN5, CD59, CTHRC1, SFTPC, CDK1, CD40, TRIM28, SREBF2, ELN, MMP3, TGM2, SGCB,
CD44, SST, TGFBI, GBA1, PF4, MACROH2A1, BCHE, DKK1, NLRP3, HMOX1, SERPINA1, PLIN2, TIMP2, SDC2, MMP2, IGFBP5, SIRT2, ASH2L, MAPK3, NFASC, LTBP4, CST3, PROC, CD36, LAMA3,
CHD1, TGFBR2, COL3A1, RTN3, HPSE, NFYB, HTT, IL11, ITGB1, CHAF1A, ZNF274, HSPA5, COL18A1, CD46, RNF168, CBX5, BSG, EDN1, TFR2, ALOX12, IL18, RUNX2, ITGA2, PLK1, HBB,
SREBF1, PTGS2, C5, DCN, NFKB1, DHCR24, CENPI, CD14, UBIAD1, AKR1C2, HAS2, PCOLCE, GLB1, SERPINA3, HFE, TIMP1, MMP13, CR1, FTO, FBN1, SLC26A2, TP63, PROZ, SSRP1, DAB1,
SPP1, VEGFA, RUNX1, BRAF, HSPG2, APOE, MEP1A, ANO5, HJURP, HOXD3, PTH, CHGA, LMAN1, ITGA6, THBD, MAPT, CRYGD, ADORA2B, MASP1, MGP, GHRL, C1QA, HAS3, C4B, F3,
CENPH, IAPP, CCL2, CUL4A, PDGFRA, MBP, FGF23, BACE1, MMP9, MAP2K1, ACHE, ANKH, GP6, SRCAP, SLC1A3, IL17A, TIMP3, APP, TNXB, COL4A1, MBL2, CAV1, MASP2, ADAMTSL4, TTR,
MIR29B1, LTBP3, IGFBP3, APOA1, MFAP2, DDAH1, CFH, ARF5, CTSK, ARF4, FGG, ALOX15, CCND1, H3-4, TRD, HADHA, C3, CBX3, FMOD, PHF1, ALPL, DAXX, FERMT2, FCN3, STAT3,
PSEN1, SETDB2, IGHA1, DYM, RNF8, LRRK2, ARC, CRH, SNCA, LOXL1, CTSG, THBS1, TNFRSF1A, CIDEA, CENPA, ITGB4, BMP4
